Set: Primary effusion lymphoma
Species: Homo sapiens
Database: Enrichr library Rare Diseases GeneRIF Gene Lists
Set type: genes associated with a disease
Resource: https://www.ncbi.nlm.nih.gov/gene/about-generif

Genes (152):
ANGPT1, CXCR2, RBPJ, CDKN2A, LYVE1, ICAM1, CLEC4M, SKP2, CFLAR, WWOX, APOBEC3B, PPP1R13L, CDK2, NLRX1, NDUFA13, PTPN6, BRAF, PLCG1, HSP90AA1, CADM1, NFKBIA, RELB, SPI1, CTNNB1, NPM1,
TGFB1, TLR3, GRK2, VHL, POU2F1, MAPK1, UCHL1, MTOR, POU2AF1, STAT6, AKT1, CTSD, PABPC1, H4C16, CD209, IGH, EMD, CXCL11, IKZF1, HYOU1, CEACAM1, RAF1, IFNA1, IRF5, FGF2,
THBS1, TNFRSF9, MAPK14, GRM1, BRD4, ALOX5, PECAM1, BSG, UNG, CRBN, TNFRSF8, GSK3B, CIITA, TP73, SPHK2, MAP3K14, ABCG2, ITSN2, MIR942, CD47, IRF4, HIF1A, PML, MIR1258, CDK1,
SIAH2, BIRC5, ACKR2, CASP1, INSR, MIR711, TERT, SP1, CDK6, XRCC5, MAPK3, XRCC6, NFE2L2, IL6, IFNB1, CEBPA, ANG, CDKN1A, TRAF6, IFI16, PRKCB, USP7, IL13, DNMT3A, CORO1C,
XBP1, MS4A1, ETS1, MAPKAPK2, MIR155, TNF, TP53, MYC, NOTCH1, STAT3, SOCS3, CDKN1B, NR3C1, IL4, MALT1, SELPLG, TNFRSF4, RPS6, CASP7, CREBBP, CHUK, SLC22A2, IRAK1, IKBKG, PRDM1,
EPAS1, VEGFA, BACH1, CASP3, PTEN, SLC7A11, DNAJB11, KIF3A, MAP3K1, BMPR2, ARID3B, TNFAIP3, TRIM28, IRF3, PIK3CA, FHIT, BCL6, TLR9, HFE, TGFBR2, UGGT1, VKORC1, SOCS1, NFKB1, APOBEC3C,
IKBKB, PTGS2
